# termination of signal transduction

Organism: Macaca mulatta
Source: Gene Ontology annotations
Aspect: biological process
Evidence codes: IEA electronic annotation

The signaling process in which signal transduction is brought to an end rather than being reversibly modulated.

Genes annotated directly (3):
- GBA1 (glucosylceramidase beta 1): involved in, IEA
- PRKCD (protein kinase C delta): involved in, IEA
- SMPD1 (sphingomyelin phosphodiesterase 1): involved in, IEA

Identifier: GO:0023021
Parent terms: is a negative regulation of signal transduction
